Organism: Macaca mulatta
Source: Gene Ontology annotations
Aspect: biological process
Evidence codes: IBA biological aspect of ancestor; IEA electronic annotation

Genes annotated directly (1):
- FSD1 (fibronectin type III and SPRY domain containing 1): involved in, IEA; IBA

Genes annotated directly: involved in, IEA (17):
KIF18B TADA2A G7N316 FNBP1L KAT14 TADA3 PLK3 DR1 CIB1 WDR5 MBIP DLL1 KAT2A YEATS2 EFHC1 SGF29 ZZZ3

Further genes annotated to more specific terms (92):
- TP63 (tumor protein p63)
- ZFYVE19 (zinc finger FYVE-type containing 19)
- CXCR5 (C-X-C motif chemokine receptor 5)
- PKP4 (plakophilin 4)
- RAB11A (RAB11A, member RAS oncogene family)
- CDC14A
- HTR2B (5-hydroxytryptamine receptor 2B)
- PRKCE (protein kinase C epsilon)
- AHCTF1 (AT-hook containing transcription factor 1)
- SETD2 (SET domain containing 2, histone lysine methyltransferase)
- RAB11FIP4 (RAB11 family interacting protein 4)
- EXOC7 (exocyst complex component 7)
- KIF20B (kinesin family member 20B)
- ENTR1 (endosome associated trafficking regulator 1)
- NUP62 (nucleoporin 62)
- CCDC66 (coiled-coil domain containing 66)
- PIK3R4 (phosphoinositide-3-kinase regulatory subunit 4)
- PRC1 (protein regulator of cytokinesis 1)
- SFN (stratifin)
- AURKB (aurora kinase B)
- INSC (INSC spindle orientation adaptor protein)
- ARF6 (ADP ribosylation factor 6)
- BLM (BLM RecQ like helicase)
- FGF1 (fibroblast growth factor 1)
- E2F8 (E2F transcription factor 8)
- TAS1R2 (taste 1 receptor member 2)
- WNK1 (WNK lysine deficient protein kinase 1)
- KLHL13 (kelch like family member 13)
- BCL2L1 (BCL2 like 1)
- CALM3 (calmodulin 3)
- PLK1 (polo like kinase 1)
- CDC6
- ATXN10 (ataxin 10)
- CDC25B
- GIPC1 (GIPC PDZ domain containing family member 1)
- DRD3 (dopamine receptor D3)
- TAL1 (TAL bHLH transcription factor 1, erythroid differentiation factor)
- MYO19 (myosin XIX)
- KIF20A (kinesin family member 20A)
- NKX3-1 (NK3 homeobox 1)
- CUL3 (cullin 3)
- KLHL21 (kelch like family member 21)
- BBS4 (Bardet-Biedl syndrome 4)
- KIF14 (kinesin family member 14)
- SSTR5 (somatostatin receptor 5)
- BIRC6 (baculoviral IAP repeat containing 6)
- MAP9 (microtubule associated protein 9)
- CIT (citron rho-interacting serine/threonine kinase)
- PTCH1 (patched 1)
- TXNIP (thioredoxin interacting protein)
- RACGAP1 (Rac GTPase activating protein 1)
- ANKRD53 (ankyrin repeat domain 53)
- CALM1 (calmodulin 1)
- CDC42
- SHH (sonic hedgehog signaling molecule)
- CSPP1 (centrosome and spindle pole associated protein 1)
- E2F7 (E2F transcription factor 7)
- LOC696721 (doublecortin domain-containing protein 1)
- RXFP3 (relaxin family peptide receptor 3)
- SFRP2 (secreted frizzled related protein 2)
- CDC14B
- RAB11FIP3 (RAB11 family interacting protein 3)
- CDC14C
- KDF1 (keratinocyte differentiation factor 1)
- PIK3C3 (phosphatidylinositol 3-kinase catalytic subunit type 3)
- ZFYVE26 (zinc finger FYVE-type containing 26)
- OPN1LW (opsin 1, long wave sensitive)
- BECN1 (beclin 1)
- KLHL9 (kelch like family member 9)
- CCP110 (centriolar coiled-coil protein 110)
- UVRAG (UV radiation resistance associated)
- KIF13A (kinesin family member 13A)
- PIN1 (peptidylprolyl cis/trans isomerase, NIMA-interacting 1)
- OSGIN1 (oxidative stress induced growth inhibitor 1)
- DRD2 (dopamine receptor D2)
- GIT1 (GIT ArfGAP 1)
- SPAST (spastin)
- EVI2B (ecotropic viral integration site 2B)
- MYC (MYC proto-oncogene, bHLH transcription factor)
- SH3GLB1 (SH3 domain containing GRB2 like, endophilin B1)
- ECT2
- RHOA (ras homolog family member A)
- MLLT3 (MLLT3 super elongation complex subunit)
- CENPV (centromere protein V)
- SMYD5 (SMYD family member 5)
- CALM2 (calmodulin 2)
- TAS2R13 (taste 2 receptor member 13)
- PKN2 (protein kinase N2)
- CHMP4C (charged multivesicular body protein 4C)
- SUSD2 (sushi domain containing 2)
- AURKA (aurora kinase A)
- SIRT2 (sirtuin 2)

GO term: regulation of cell division
Any process that modulates the frequency, rate or extent of the physical partitioning and separation of a cell into daughter cells.
Identifier: GO:0051302
Parent terms: is a regulation of cellular process
Regulates: regulates cell division
Child terms with annotated genes: regulation of asymmetric cell division (1); regulation of epidermal cell division (3); regulation of cytokinesis (75); positive regulation of cell division (41); negative regulation of cell division (9); regulation of stem cell division (4)
